# 3alpha,7alpha,12alpha-trihydroxy-5beta-cholest-24-enoyl-CoA hydratase activity

Organism: Canis lupus familiaris
Source: Gene Ontology annotations
Aspect: molecular function
Evidence codes: IEA electronic annotation

Catalysis of the reaction: (24R,25R)-3alpha,7alpha,12alpha,24-tetrahydroxy-5beta-cholestanoyl-CoA = (24E)-3alpha,7alpha,12alpha-trihydroxy-5beta-cholest-24-enoyl-CoA + H2O.

Genes annotated directly (1):
- HSD17B4 (hydroxysteroid 17-beta dehydrogenase 4): enables, IEA

Identifier: GO:0033989
Parent terms: is a hydro-lyase activity
